GO term: NMDA selective glutamate receptor complex
Species: Xenopus tropicalis
Database: Gene Ontology annotations
Description: An assembly of four or five subunits which form a structure with an extracellular N-terminus and a large loop that together form the ligand binding domain. The C-terminus is intracellular. The ionotropic glutamate receptor complex itself acts as a ligand gated ion channel; on binding glutamate, charged ions pass through a channel in the center of the receptor complex. NMDA receptors are composed of assemblies of NR1 subunits (Figure 3) and NR2 subunits, which can be one of four separate gene products (NR2A-D). Expression of both subunits are required to form functional channels. The glutamate binding domain is formed at the junction of NR1 and NR2 subunits. NMDA receptors are permeable to calcium ions as well as being permeable to other ions. Thus NMDA receptor activation leads to a calcium influx into the post-synaptic cells, a signal thought to be crucial for the induction of NMDA-receptor dependent LTP and LTD.
Identifier: GO:0017146
Synonyms: N-methyl-D-aspartate selective glutamate receptor complex; NMDA-selective glutamate receptor
Parent terms: is a ionotropic glutamate receptor complex
Aspect: cellular component
Evidence codes: IBA biological aspect of ancestor; IEA electronic annotation

Genes annotated directly: part of, IEA; IBA (5):
- grin2a (glutamate receptor, ionotropic, N-methyl D-aspartate 2A)
- grin2d (glutamate receptor, ionotropic, N-methyl D-aspartate 2D)
- grin2c (glutamate receptor, ionotropic, N-methyl D-aspartate 2C)
- grin2b (glutamate receptor, ionotropic, N-methyl D-aspartate 2B)
- grin1 (glutamate ionotropic receptor NMDA type subunit 1)
